WRKY3 binding targets
Arabidopsis thaliana, Plant Cistrome DAP-seq (O'Malley et al. 2016)

Family: WRKY
Product: WRKY DNA-binding protein 3
GEO sample: GSM1925706
Assay: DAP-seq on native, methylated leaf genomic DNA
Peaks: 1287
Target rule: peak summit from 1,000 bp upstream to 200 bp downstream of the gene start

Genes with a peak near their start (641):
AAO3, AAP6, ABCB11, ABCB12, ABCB17, ABCG28, ACA1, ACA2, ACLA-1, AGL66, AGL91, AGL97, AGP11, AGP6, ASB1, AT1G01100, AT1G02360, AT1G02405, AT1G02410, AT1G02610, AT1G02620, AT1G03370, AT1G04420, AT1G04500, AT1G04501,
AT1G05450, AT1G05575, AT1G06135, AT1G07040, AT1G07160, AT1G07170, AT1G07175, AT1G07473, AT1G07476, AT1G09410, AT1G10040, AT1G10050, AT1G10180, AT1G10900, AT1G11925, AT1G12030, AT1G12760, AT1G13000, AT1G13010, AT1G13550, AT1G15530, AT1G15540, AT1G15885, AT1G15890, AT1G17010,
AT1G17640, AT1G18382, AT1G19240, AT1G19380, AT1G20380, AT1G22810, AT1G23330, AT1G23710, AT1G23830, AT1G23840, AT1G26380, AT1G26470, AT1G26771, AT1G26773, AT1G27695, AT1G27890, AT1G28250, AT1G28830, AT1G28840, AT1G29670, AT1G30700, AT1G30720, AT1G30730, AT1G30755, AT1G30757,
AT1G30780, AT1G31220, AT1G33610, AT1G34320, AT1G35340, AT1G35537, AT1G36622, AT1G36970, AT1G48640, AT1G49032, AT1G50180, AT1G51370, AT1G51645, AT1G51790, AT1G51805, AT1G51850, AT1G51860, AT1G52050, AT1G52200, AT1G52900, AT1G53325, AT1G53330, AT1G53350, AT1G54355, AT1G55450,
AT1G55460, AT1G55980, AT1G56460, AT1G56540, AT1G59570, AT1G59910, AT1G60380, AT1G60420, AT1G60783, AT1G63740, AT1G63750, AT1G64330, AT1G65486, AT1G65500, AT1G65690, AT1G66780, AT1G67270, AT1G67635, AT1G67930, AT1G68110, AT1G69050, AT1G69790, AT1G70420, AT1G70590, AT1G70810,
AT1G71730, AT1G71740, AT1G72060, AT1G72290, AT1G74360, AT1G74750, AT1G74770, AT1G74780, AT1G75163, AT1G76070, AT1G76440, AT1G76450, AT1G76780, AT1G77290, AT1G78190, AT1G78830, AT1G79130, AT1G80450, AT2G01023, AT2G01560, AT2G03821, AT2G03955, AT2G07180, AT2G13665, AT2G14878,
AT2G16530, AT2G17760, AT2G18162, AT2G22230, AT2G23200, AT2G23321, AT2G23450, AT2G24620, AT2G24693, AT2G27320, AT2G29790, AT2G31345, AT2G31800, AT2G31810, AT2G31990, AT2G33350, AT2G33780, AT2G33847, AT2G33930, AT2G33940, AT2G34930, AT2G35030, AT2G36410, AT2G36440, AT2G37800,
AT2G37880, AT2G38550, AT2G38870, AT2G39040, AT2G40113, AT2G41640, AT2G42060, AT2G43620, AT2G43630, AT2G44220, AT2G44290, AT2G45406, AT2G46494, AT2G47680, AT2G47690, AT3G01323, AT3G01513, AT3G01820, AT3G01830, AT3G02250, AT3G02790, AT3G04250, AT3G04721, AT3G09010, AT3G11825,
AT3G12040, AT3G13030, AT3G13500, AT3G13594, AT3G13800, AT3G14140, AT3G14740, AT3G15357, AT3G15518, AT3G16565, AT3G17850, AT3G18450, AT3G19790, AT3G19800, AT3G21650, AT3G22030, AT3G22060, AT3G26910, AT3G26950, AT3G27150, AT3G28480, AT3G29000, AT3G42550, AT3G45670, AT3G46110,
AT3G46600, AT3G47110, AT3G47543, AT3G47550, AT3G47830, AT3G48209, AT3G48440, AT3G48710, AT3G49370, AT3G50764, AT3G51330, AT3G52520, AT3G54520, AT3G54740, AT3G55677, AT3G55780, AT3G57280, AT3G57460, AT3G57480, AT3G57700, AT3G59310, AT3G59695, AT3G61560, AT3G62080, AT3G62988,
AT4G00005, AT4G01735, AT4G01740, AT4G01960, AT4G02410, AT4G03460, AT4G03480, AT4G08691, AT4G08850, AT4G10220, AT4G11000, AT4G11521, AT4G11790, AT4G13550, AT4G14370, AT4G14815, AT4G15563, AT4G16141, AT4G16195, AT4G16710, AT4G20100, AT4G20770, AT4G22030, AT4G22640, AT4G23330,
AT4G23860, AT4G24160, AT4G24290, AT4G24300, AT4G24310, AT4G26380, AT4G27640, AT4G27657, AT4G28162, AT4G28170, AT4G28340, AT4G28350, AT4G28703, AT4G32000, AT4G32105, AT4G32360, AT4G34150, AT4G34180, AT4G34420, AT4G36500, AT4G36660, AT4G38545, AT4G38550, AT4G38820, AT4G39580,
AT4G39820, AT4G39830, AT5G02670, AT5G02680, AT5G03370, AT5G03380, AT5G03390, AT5G04760, AT5G05040, AT5G06125, AT5G06370, AT5G06380, AT5G06660, AT5G11250, AT5G11970, AT5G13890, AT5G14700, AT5G15870, AT5G15880, AT5G16200, AT5G18210, AT5G18360, AT5G18500, AT5G19290, AT5G19440,
AT5G21090, AT5G22920, AT5G23520, AT5G24040, AT5G24080, AT5G25050, AT5G25422, AT5G25440, AT5G25450, AT5G25820, AT5G28310, AT5G28320, AT5G28823, AT5G32450, AT5G36925, AT5G36930, AT5G37485, AT5G37490, AT5G38212, AT5G38270, AT5G38900, AT5G38905, AT5G38990, AT5G39020, AT5G39430,
AT5G39770, AT5G40590, AT5G40595, AT5G40690, AT5G41100, AT5G41140, AT5G41170, AT5G42325, AT5G42330, AT5G44090, AT5G44575, AT5G44910, AT5G44920, AT5G45640, AT5G46950, AT5G47860, AT5G48605, AT5G51340, AT5G51590, AT5G51800, AT5G52800, AT5G53030, AT5G53050, AT5G53110, AT5G54860,
AT5G55055, AT5G55060, AT5G55100, AT5G55131, AT5G55132, AT5G55560, AT5G55600, AT5G55610, AT5G56960, AT5G57230, AT5G59410, AT5G59450, AT5G59680, AT5G59990, AT5G60530, AT5G60750, AT5G61560, AT5G63168, AT5G64540, AT5G64541, AT5G65166, AT5G65490, AT5G65495, AT5G66390, AT5G66480,
AT5G66490, AT5G67010, AT5G67020, AT5MAT, ATB' GAMMA, ATHAL3B, AtIPCS2, ATMND1, ATR2, ATSAC1B, AUG1, B120, BAK1, BAM7, BG1, BSL1, bZIP2, CAD1, Cand6, CARA, CCR4, CCX4, CERK1, CHX9, CK1,
CNGC3, CNX5, CP1, CRCK1, CRCK3, CRK10, CRK11, CRK24, CRK26, CRK3, CRK5, CRK6, CTEXP, CXE13, CYCB2;4, CYP705A8, CYP71B21, CYP71B34, CYP71B7, CYP76C7, CYP78A8, CYP81D7, CYP81D8, CYP82C2, CYP82C3,
DABB1, DLAH, DMP1, DREB2C, EDA36, ELF5A-3, EMB2744, emb2746, EMB2766, EMB3123, EP3, ERD5, ERO1, ESP, EXO70C2, FBW2, FCLY, FDM1, FKF1, FQR1, FRS4, GA2OX4, GCS1, GH9B17, GLIP4,
GLR2.5, GOS11, GPCR, GRP19, GRP2, GSA1, GSTU10, GSTU13, HAE, HAOX1, HB-7, HB17, HB24, HEMA2, HLECRK, HRS1, HVA22J, INT4, IQD18, IRT1, IWS1, Kin3, LACS4, LCR21, LCR24,
LCR37, LCV3, LDOX, LEA14, LECRKA4.1, LHT7, LOG5, LOV1, LPA1, LSF1, LYK5, LYM2, MAP1B, MAP70-2, MEK1, MES14, MIR168b, MIR780, MIR870, MKK2, MKS1, MLO12, MMD1, MPK17, MPK2,
MSRB2, MTM2, MTP11, MVD1, MYB10, MYB2, MYB41, NAC044, NAC052, NAK, NDL2, NiaP, NIP3;1, NIP4;2, NPL41, NPR4, NPY5, NRPB12, NSL1, NTMC2T4, OASA2, OBE1, OCT2, ORP3C, OVA5,
PAP9, PAT1, PBL1, PDE337, PDS3, PEN2, PEN3, PER4, PERK9, PES2, PGR5-LIKE A, POLA2, PP2-A5, PP2C5, PPI2, PR4, PRA1.G2, PROPEP3, PSAD-2, PSD1, PSK3, PSK6, PUB12, PUB23, PUB29,
PUM13, RABA1e, RAD51, RALFL21, RBL6, RHF1A, RHS19, RLP22, RLP32, RLP46, RNR1, ROPGEF4, RTL1, SAG24, SD2-5, SDH1-2, SDH2-3, SEC, sks8, SLY2, SNAP33, SOBIR1, SOFL1, SPL1, SPL12,
SWP, SYP121, SZF1, TAF4B, TAS1C, TBL15, TBP1, TCP20, TEJ, TET13, TFL1, THO7, TOP3A, TPP, TRX2, TT2, TTA1, UBC33, UCC2, UPS1, UVR8, VAMP725, VCL1, VSR5, VSR6,
VTC5, WAKL2, WAKL4, WRKY15, WRKY29, WRKY30, WRKY33, WRKY41, WRKY53, WRKY55, WRKY8, XBAT34, XGD1, XT2, XTH12, YDA
